inner cell mass degeneration
Mus musculus (genes given as human orthologs), Harmonizome dataset MPO Gene-Phenotype Associations

a retrogressive impairment of function or destruction of the cells of the blastocyst that develop into the body of the embryo (Mammalian Phenotype Ontology, MP_0004965)

Link: http://www.informatics.jax.org/searches/Phat.cgi?id=MP:0004965
Set type: phenotype
Association: gene-phenotype associations from phenotyping studies of knockout mice
Measurement: association by various assays depending on phenotype

Genes (32):
FEN1, FGFR2, SSRP1, DMBT1, PTPN11, PPRC1, CENPA, MAD2L1, PPP4C, AURKA, BRD4, ITGB1, COPS5, BIRC5, BARD1, NDEL1, BUB3, SMARCA5, ZNF24, MIS18A, LIN9, MBTPS1, MNAT1, NBN, CHD8,
MTOR, SSB, HEMK2, CDC7, TAF8, POLD1, RAE1
